# autosomal recessive limb-girdle muscular dystrophy type 2O

Organism: Homo sapiens
Source: Alliance of Genome Resources disease annotations
Evidence codes: IAGP association of genotype and phenotype

An autosomal recessive limb-girdle muscular dystrophy that has material basis in homozygous mutation in the gene encoding protein O-mannose beta-1,2-N-acetylglucosaminyltransferase (POMGNT1) on chromosome 1p34.

Associated genes (1):
- POMGNT1 (protein O-linked mannose N-acetylglucosaminyltransferase 1 (beta 1,2-)): implicated, IAGP

Identifier: DOID:0110292
Synonyms: autosomal recessive limb-girdle muscular dystrophy 15; LGMD2O; LGMDR15; MDDGC3; muscular dystrophy-dystroglycanopathy (limb-girdle) type C3; muscular dystrophy-dystroglycanopathy limb-girdle POMGNT1-related
Parent terms: is a autosomal recessive limb-girdle muscular dystrophy
